Organism: Homo sapiens
Source: ChEA3 tissue library, muscle
Content: genes co-expressed with the factor in samples of this tissue

Co-expressed genes (300):
CC2D2A, PLEKHA3, PPP1R12A, MIER1, ETV6, SREK1, LPP, AHI1, NSD3, KMT2E, NECAB1, FBXL2, DGKH, ARID5B, RSF1, FER, SBF2, GDAP2, BRAF, NFAT5, ARID4B, PIK3C2A, GOLGB1, SLC30A4, DMXL2,
ZNF292, PARP8, CNTLN, PTEN, NOTCH2NLA, LRRTM2, NF1, DNAJB14, EFCAB13, PAN3, ZNF121, AP000769.1, TLK1, BBIP1, MEIS1, AC159540.14, AVL9, GEM, ANKRD36, BOD1L1, EVI5, SPICE1, UGT1A7, EBLN2, NHS,
S100PBP, KMT2A, ZC3H14, ANKRD36B, HIVEP1, RP11-231N9.1, AKT3, PLEKHA5, SMCHD1, MON2, PRELID2, TRAF3IP2, SLC30A7, ANKRD42, INTS6, SHOC1, LHFPL5, CNNM2, JMJD1C, GNAQ, CFL1P1, USP6NL, RP11-762H8.2, ZNF655, STON1,
PTPN2, SESTD1, POFUT3, GATAD1, TRPM7, LYST, AC092881.1, PRICKLE2, SAXO6, AL138479.3, ZNF83, MAGI3, RAB2B, PLD1, TRIM2, SMAD2, SLC41A2, ATF6, ZNF451, RP11-157L3.11, SRGAP1, CHD1, GCC2, AAK1, GK5,
USP3, SENP5, PFN1P2, MINDY2, AC138517.6, KLHL42, FBXL20, CBLB, VPS13B, PLEKHH2, ZCCHC7, AFF4, NPAT, CNOT2, AGO3, DGKE, NIPBL, AKAP11, CEP126, CEP162, RP11-382A20.3, PHC3, USP8, REPS2, NHSL2,
BMP2K, CNKSR3, DIP2C-AS1, PAQR8, STK4, TTC39B, CCT4P2, AC079753.4, TIMM10B, ATM, RP11-705C15.2, TOR1AIP2, NUFIP2, PDE3B, RBFOX3, RFX2, TTPAL, PCSK7, ACAP2, RP11-437B10.1, ZNF354B, ANKRD36C, INSYN2A, AK3P5, SPATA13,
BACH1, IFNW1, DCLRE1C, ZFC3H1, ZNF207, TMEM67, AKNA, VMP1, RAB27A, MRPL42, ANKRD44, MKLN1, ZNF587B, TRIM4, EEIG2, KIAA0825, RUFY2, GLIS3, KDM4C, RO60, PRRC2C, MBD5, PIAS1, SYDE2, DUSP18,
DRC9, ATRX, IRAK1BP1, PRKCB, SCAF11, TNFAIP8, RESF1, BDP1, GLP2R, DMTF1, AC016549.1, SNTB2, PSMD10P1, ZFP82, RBM39, DCAF10, DOCK7, PRR14L, CCDC40, RAP1B, ITPR2, POLI, CRLF3, CDK17, RANBP17,
ARID4A, ARID2, ZKSCAN1, FLVCR1, C3orf70, MAP1B, EEF1AKMT3, ZNF544, USP34, OFD1, ZNF587, PHIP, SCLT1, LETM2, TRIM33, TMTC2, BEST1, EXPH5, PSEN1, CDHR3, ATXN2, CDC42BPA, STPG1, DAAM1, GNAI3,
TTC3, TMED8, CSTPP1, MAPK6P3, CCDC191, RASA2, MAP3K13, P2RX4, RNF152, DOCK5, PDS5B, SDCCAG8, SMIM14, SPATA1, CARMIL1, PARP11, RRN3P1, OR7E162P, LRBA, IL33R, RBMS2, KCTD1, ULK4, MAML2, WIPF2,
CLHC1, BBX, TMOD2, DDX52, EXOSC6, ACER3, PPHLN1, ERC1, CCDC6, RBPMS, ZNF621, IRF1, ATP6V0E1P1, SLC33A1, RP11-157K17.5, WDR19, PAWR, RP11-589M4.4, SENP1, RPL32P3, TRANK1, SERINC5, ZNF8, CDK12, MYLK,
PBX1, PIGB, NAIP, LRRC37A4P, FABP2, SLC37A3, PIP4K2A, NDE1, SRPK2, RP11-12A20.7, PDZD8, RP1-37M3.8, MAGI2, TBCK, TGIF1, PIK3C3, DPYSL2, STX7, ZNF841, CPLANE1, GGNBP2, RRP8, RPGRIP1L, JMY, CEP290

Transcription factor: FOXP1 (forkhead box P1)
